# cerebellar Purkinje cell layer development

Organism: Danio rerio
Source: Gene Ontology annotations
Aspect: biological process
Evidence codes: IMP mutant phenotype

The process whose specific outcome is the progression of the cerebellar Purkinje cell layer over time, from its formation to the mature structure. The Purkinje cell layer lies just underneath the molecular layer of the cerebellar cortex. It contains the neuronal cell bodies of the Purkinje cells that are arranged side by side in a single layer. Candelabrum interneurons are vertically oriented between the Purkinje cells. Purkinje neurons are inhibitory and provide the output of the cerebellar cortex through axons that project into the white matter. Extensive dendritic trees from the Purkinje cells extend upward in a single plane into the molecular layer where they synapse with parallel fibers of granule cells.

Genes annotated directly (3):
- med17 (mediator complex subunit 17): acts upstream of or within, IMP PMID:40745490
- med29 (mediator complex subunit 29): acts upstream of or within, IMP PMID:40745490
- snx14 (sorting nexin 14): acts upstream of or within, IMP PMID:25848753

Further genes annotated to more specific terms (9):
- coq8b (coenzyme Q8B)
- atxn7 (ataxin 7)
- reln (reelin)
- lhx1a (LIM homeobox 1a)
- prdm13 (PR domain containing 13)
- stub1 (STIP1 homology and U-Box containing protein 1)
- agtpbp1 (ATP/GTP binding carboxypeptidase 1)
- atg4da (autophagy related 4D, cysteine peptidase a)
- rbm7 (RNA binding motif protein 7)

Identifier: GO:0021680
Parent terms: is a animal gross anatomical part developmental process; part of cerebellar cortex development
Child terms with annotated genes: cerebellar Purkinje cell layer morphogenesis (9)
